Organism: Schizosaccharomyces pombe
Source: Gene Ontology annotations
Aspect: molecular function
Evidence codes: IDA direct assay

Genes annotated directly (1):
- pho8 (alkaline phosphatase): enables, IDA PMID:31239353

GO term: zinc ion sensor activity
Binding to and responding, e.g. by conformational change, to changes in the cellular level of zinc.
Identifier: GO:0106219
Parent terms: is a metal ion sensor activity
